Organism: Drosophila melanogaster
Source: FlyEnrichr library GO Biological Process GeneRIF Predicted zscore
Set type: genes predicted for the term from their co-expression with genes already linked to it

Genes (67):
18w ab AGO1 aPKC B-H1 bou bowl ci Cip4 comm CtBP Delta Dlish dlp drl E(spl)m7-HLH E(spl)mgamma-HLH ec EcR ed emc en Eph esn exd
Fas3 fj ft fz fz2 grh hbs heph hh hth Inx2 Inx3 jing mirr N nkd nmo noc Nrg Nrx-IV numb ogre pk PlexB Psi
robo2 rst S salm Sema2b shg sinu stan Sxl tara TBPH tkv Toll-7 Tollo trn wg Wnt5

Set: neuron fate specification (GO:0048665)
